Organism: Homo sapiens
Source: miEAA, NPInter mature

microRNAs (4):
hsa-miR-1306-3p, hsa-miR-202-3p, hsa-miR-362-5p, hsa-miR-500b-5p

microRNA set: EPHA1
